# post-translational protein targeting to endoplasmic reticulum membrane

Organism: Saccharomyces cerevisiae S288C
Source: Gene Ontology annotations
Aspect: biological process
Evidence codes: IBA biological aspect of ancestor; IDA direct assay; IEA electronic annotation; IGI genetic interaction; IMP mutant phenotype; NAS non-traceable author statement

The targeting of proteins to a membrane that occurs after their translation. Some secretory proteins exhibit posttranslational transport into the endoplasmic reticulum (ER) lumen: they are synthesized in their entirety on free cytosolic ribosomes and then released into the cytosol, where they are bound by chaperones which keep them in an unfolded state, and subsequently are translocated across the ER membrane.

Genes annotated directly (7):
- SEC63 (protein-transporting protein SEC63): involved in, IMP PMID:15671059; IBA
- YBR137W (uncharacterized protein): involved in, NAS PMID:20850366; IGI with SGT2 PMID:25288638; IBA
- GET3 (guanine nucleotide exchange factor GET3): involved in, IDA PMID:20850366
- HSP104 (chaperone ATPase HSP104): involved in, NAS PMID:20850366
- MDY2 (Mdy2p): involved in, IDA PMID:20850366; NAS PMID:20850366; IEA
- GET4 (protein GET4): involved in, IDA PMID:20850366; NAS PMID:20850366
- SGT2 (Sgt2p): involved in, IDA PMID:20850366; NAS PMID:20850366; IBA

Complexes and other annotated entities (1):
- GET4-GET5 transmembrane domain recognition complex: involved in, NAS PMID:20850366

Further genes annotated to more specific terms (14):
SBH2, KAR2, SBH1, STE24, LHS1, SEC66, SEC72, SSS1, ICE2, SEC62, SSH1, FRT1, SEC61, FRT2

Identifier: GO:0006620
Synonyms: posttranslational endoplasmic reticulum membrane targeting; posttranslational endoplasmic reticulum protein-membrane targeting; posttranslational protein endoplasmic reticulum membrane targeting; posttranslational protein targeting to endoplasmic reticulum membrane; posttranslational protein targeting to ER membrane; SRP-independent endoplasmic reticulum protein-membrane targeting
Parent terms: is a protein targeting to membrane; is a protein targeting to ER
Child terms with annotated genes: post-translational protein targeting to membrane, translocation (15)
